Organism: Homo sapiens
Source: Harmonizome dataset GO Biological Process Annotations 2015
Set type: biological process

Genes (44):
FANCD2, TLK2, ELK1, GTF2H5, YAP1, CYP11A1, MEN1, ATM, DCUN1D3, TP53, CRYAB, XRCC2, XRCC4, GATA3, ERCC6, EGR1, CCL2, BAX, ATR, GPX1, MYC, TMEM109, TP63, CCL7, PML,
BRCA2, LIG4, PRKAA1, TSPYL5, SOD2, DDIAS, BCL2, BCL2L1, CHEK2, CXCL10, TIGAR, TP73, TRIM13, PRKDC, BAK1, WRN, CYBA, NOX4, APOBEC1

Gene list: response to gamma radiation
Any process that results in a change in state or activity of a cell or an organism (in terms of movement, secretion, enzyme production, gene expression, etc.) as a result of a gamma radiation stimulus. Gamma radiation is a form of electromagnetic radiation (EMR) or light emission of a specific frequency produced from sub-atomic particle interaction, such as electron-positron annihilation and radioactive decay. Gamma rays are generally characterized as EMR having the highest frequency and energy, and also the shortest wavelength, within the electromagnetic radiation spectrum. (Gene Ontology, GO_0010332)
Link: http://amigo.geneontology.org/amigo/term/GO:0010332
